Organism: Homo sapiens
Source: Harmonizome dataset PFOCR Pathway Figure Associations 2023
Set type: pathway

Genes (44):
AHR, ATF3, BATF3, BMP2, BTG3, CEBPB, CITED2, CXCL2, CXCL3, DACH1, DKK1, E2F1, EGR1, ELF4, EPAS1, ERG, ETS1, ETS2, FOXL2, FOXO3, HDAC2, IRF1, IRF2, IRF3, JUN,
KDM5B, KLF2, MAP10, MEOX2, MYC, NAB2, NFKBIE, NFKBIZ, NKRF, NOTCH1, PML, REL, RELA, RELB, SERPINB2, SMAD4, SP100, TAF4B, TP73

Gene list: PMC3022823__F7
FBPA clustering on gene expression after direct irradiation (Pathway Figure Optical Character Recognition, )
Study: PMC3022823
Link: https://pfocr.wikipathways.org/figures/PMC3022823__F7.html
